GO term: regulation of striated muscle contraction
Species: Homo sapiens
Database: Gene Ontology annotations
Description: Any process that modulates the frequency, rate or extent of striated muscle contraction.
Identifier: GO:0006942
Parent terms: is a regulation of muscle contraction
Regulates: regulates striated muscle contraction
Child terms with annotated genes: regulation of skeletal muscle contraction (19); negative regulation of striated muscle contraction (9); positive regulation of striated muscle contraction (13); regulation of cardiac muscle contraction (86)
Aspect: biological process
Evidence codes: IDA direct assay; IEA electronic annotation; IMP mutant phenotype; ISS sequence or structural similarity; NAS non-traceable author statement; TAS traceable author statement

Genes annotated directly (8):
- TNNI1 (troponin I1, slow skeletal type): involved in, NAS PMID:2365354
- MYBPC3 (myosin binding protein C3): involved in, ISS
- MYL2 (myosin light chain 2): involved in, TAS PMID:8673105
- MYL3 (myosin light chain 3): involved in, IMP PMID:16675844
- TNNT3 (troponin T3, fast skeletal type): involved in, IDA PMID:17194691
- MYBPH (myosin binding protein H): involved in, TAS PMID:8486381
- ATP1A2 (ATPase Na+/K+ transporting subunit alpha 2): involved in, NAS PMID:10642400; IEA
- ATP2A1 (ATPase sarcoplasmic/endoplasmic reticulum Ca2+ transporting 1): involved in, IMP PMID:9405806

Further genes annotated to more specific terms (97):
ACE2, ACTN3, ADCY10, ADGRD1, ADORA1, ADRA1A, ADRA1B, ADRB2, ADRB3, AKAP9, ANK2, ASPH, ATP1B1, ATP2A2, BIN1, BMP10, C12orf57, CACNA1C, CALM1, CALM2, CALM3, CAMK2D, CASQ1, CASQ2, CAV1,
CAV3, CHGA, CLIC2, CTNNA3, DLG1, DMD, DMPK, DSC2, DSG2, DSP, EHD3, FGF13, FKBP1A, FKBP1B, FKBP1C, GATA4, GJA5, GNAS, GRK2, GSTM2, GSTO1, HCN4, HRC, HSP90AA1, JPH1,
JPH2, JPH3, JPH4, JUP, KBTBD13, KCNJ2, KCNQ1, MIR1-1, MIR133A1, MIR200C, MIR30E, MIR448, MYH7, MYH7B, NKX2-5, NOS1, NPPA, P2RX4, PDE4B, PDE4D, PIK3CG, PKP2, PLN, PRKACA, PRKD1,
RANGRF, RGS2, RNF207, RYR2, SCN10A, SCN4A, SCN5A, SLC8A1, SLC8A3, SLC9A1, SMAD7, SRI, STC1, STRIT1, SUMO1, TNNI3, TNNI3K, TRDN, TRPM4, TRPV4, UCN, ZC3H12A
